FSCN2 (Homo sapiens): relations recorded in curated interaction databases

FSCN2 interacts with APBB1 (IntAct) [PMID 24284412]; FNDC3A (BioGRID) [PMID 32963011]; KAT5 (IntAct) [PMID 32814053]; LMO3 (IntAct) [PMID 32814053]; PRKCA (IntAct) [PMID 32814053]; QRICH1 (IntAct/BioGRID) [PMID 28514442, 33961781]; SETDB1 (IntAct) [PMID 32814053]; SPECC1L (IntAct/BioGRID) [PMID 28514442]; TBC1D22B (BioGRID) [PMID 33961781]; VIRMA (BioGRID) [PMID 29507755]; YWHAG (IntAct) [PMID 32814053]; ZNF507 (IntAct/BioGRID) [PMID 28514442, 33961781].